histone deacetylase inhibitor activity
Macaca mulatta, Gene Ontology annotations

Binds to and stops, prevents or reduces the activity of histone deacetylase, which catalyzes of the removal of acetyl groups from histones, proteins complexed to DNA in chromatin and chromosomes.

Identifier: GO:0046811
Parent terms: is a enzyme inhibitor activity; is a histone deacetylase regulator activity
Aspect: molecular function
Evidence codes: IBA biological aspect of ancestor

Genes annotated directly (1):
- UCN (urocortin): enables, IBA
